# Endotoxin-Induced Uveitis

Organism: Homo sapiens
Source: Rat Genome Database disease ontology annotations
Evidence codes: IDA direct assay; ISO sequence orthology

An anterior uveitis caused by lipopolysacharride. May be experimentally induced in animals by systemic injection of bacterial lipopolysacharride.

Genes annotated directly (5):
- AKR1B1 (aldo-keto reductase family 1 member B): treatment, ISO PMID:17898287
- CCL2 (C-C motif chemokine ligand 2): treatment, ISO PMID:18087711
- IL1RN (interleukin 1 receptor antagonist): ISO PMID:7928184 | susceptibility, ISO PMID:22267332
- SERPINF1 (serpin family F member 1): ISO PMID:16368716
- THBD (thrombomodulin): treatment, IDA PMID:22001200

Identifier: DOID:9008609
Synonyms: EIU
Parent terms: is a Acute Anterior Uveitis
